GO term: lipid binding
Species: Bos taurus
Database: Gene Ontology annotations
Description: Binding to a lipid.
Identifier: GO:0008289
Parent terms: is a binding
Child terms with annotated genes: lipopolysaccharide binding (27); steroid binding (67); fatty acid binding (33); phospholipid binding (268); triglyceride binding (3); isoprenoid binding (22); diacylglycerol binding (61); lipid antigen binding (6); sphingolipid binding (17); glycolipid binding (15); lipopeptide binding (9); fatty acid derivative binding (14)
Aspect: molecular function
Further genes annotated only to more specific terms: 420
Evidence codes: EXP inferred from experiment; IBA biological aspect of ancestor; IDA direct assay; IEA electronic annotation; IEP expression pattern; ISS sequence or structural similarity

Genes annotated directly (12):
- COQ9 (coenzyme Q9): enables, IEA; ISS; IBA
- GAP43 (growth associated protein 43): enables, IEP PMID:1826685
- CASP4 (caspase 4, apoptosis-related cysteine peptidase): enables, ISS (has input lipid A(4-))
- LOC515697 (apolipoprotein L, 3-like): enables, IEA; IBA
- SCARB1 (scavenger receptor class B member 1): enables, IBA
- TEX2 (testis expressed 2): enables, IEA; IBA
- UNC119 (unc-119 lipid binding chaperone): enables, IEA; ISS; IBA
- SPART (spartin): enables, ISS
- MBP (myelin basic protein): enables, EXP PMID:10394626; IDA PMID:10394626; EXP PMID:12573634
- FIS1 (fission, mitochondrial 1): enables, IBA
- BAX (BCL2 associated X, apoptosis regulator): enables, ISS
- GLTP (glycolipid transfer protein): enables, ISS PMID:15287756

Genes annotated directly: enables, IEA (105):
- A0AAA9SJ06
- A0AAA9SWT3
- A0ABI0NXU3
- ACBD6 (acyl-CoA binding domain containing 6)
- ACOT11 (acyl-CoA thioesterase 11)
- ACOT12 (acyl-CoA thioesterase 12)
- ADORA2A (adenosine A2a receptor)
- APOA1 (apolipoprotein A1)
- APOA2 (apolipoprotein A2)
- APOA4 (apolipoprotein A4)
- APOA5 (apolipoprotein A5)
- APOC3 (apolipoprotein C3)
- APOD (apolipoprotein D)
- APOE (apolipoprotein E)
- APOH (apolipoprotein H)
- APOL6 (apolipoprotein L6)
- APOLD1 (apolipoprotein L domain containing 1)
- BPI (bactericidal permeability increasing protein)
- BPIFA1 (BPI fold containing family A member 1)
- BPIFA2A (BPI fold containing family A, member 2A)
- BPIFA2B (BPI fold containing family A, member 2B)
- BPIFA2C (BPI fold containing family A, member 2C)
- BPIFA3 (BPI fold containing family A member 3)
- BPIFB1 (BPI fold containing family B member 1)
- BPIFB2 (BPI fold containing family B member 2)
- BPIFB3 (BPI fold containing family B member 3)
- BPIFB4 (BPI fold containing family B member 4)
- BPIFB5 (BPI fold containing family B, member 5)
- BPIFB6 (BPI fold containing family B member 6)
- BPIFC (BPI fold containing family C)
- CERT1 (ceramide transporter 1)
- CRABP1 (cellular retinoic acid binding protein 1)
- CRABP2 (cellular retinoic acid binding protein 2)
- DGKG (diacylglycerol kinase gamma)
- DLC1 (DLC1 Rho GTPase activating protein)
- ESYT1 (extended synaptotagmin 1)
- ESYT2 (extended synaptotagmin 2)
- ESYT3 (extended synaptotagmin 3)
- FABP1 (fatty acid binding protein 1)
- FABP12 (fatty acid binding protein 12)
- FABP2 (fatty acid binding protein 2)
- FABP3 (fatty acid binding protein 3)
- FABP4 (fatty acid binding protein 4, adipocyte)
- FABP5 (fatty acid binding protein 5)
- FABP6 (fatty acid binding protein 6)
- FABP7 (fatty acid binding protein 7)
- FABP9 (fatty acid binding protein 9)
- FER (FER tyrosine kinase)
- FYB1 (FYN binding protein 1)
- LBP (lipopolysaccharide binding protein)
- LOC101906939 (retinol-binding protein 1)
- LOC112441508 (short palate, lung and nasal epithelium carcinoma-associated protein 2A-like)
- LOC132345588 (fatty acid-binding protein, heart-like)
- LOC132345653 (STARD3 N-terminal-like protein)
- LOC505078 (apolipoprotein L, 3)
- LOC510193 (apolipoprotein L, 3-like)
- LOC512905 (apolipoprotein L, 3)
- LOC514978 (lipopolysaccharide-binding protein)
- LOC616574
- LTC4S (leukotriene C4 synthase)
- MTTP (microsomal triglyceride transfer protein)
- MVB12A (multivesicular body subunit 12A)
- MVB12B (multivesicular body subunit 12B)
- OSBP (oxysterol binding protein)
- OSBP2 (oxysterol binding protein 2)
- OSBPL10 (oxysterol binding protein like 10)
- OSBPL11 (oxysterol binding protein like 11)
- OSBPL1A (oxysterol binding protein like 1A)
- OSBPL2 (oxysterol binding protein like 2)
- OSBPL3 (oxysterol binding protein like 3)
- OSBPL5 (oxysterol binding protein like 5)
- OSBPL6 (oxysterol binding protein like 6)
- OSBPL7 (oxysterol binding protein like 7)
- OSBPL8 (oxysterol binding protein like 8)
- OSBPL9 (oxysterol binding protein like 9)
- PACSIN1 (protein kinase C and casein kinase substrate in neurons 1)
- PACSIN2 (protein kinase C and casein kinase substrate in neurons 2)
- PACSIN3 (protein kinase C and casein kinase substrate in neurons 3)
- PCTPA (phosphatidylcholine transfer protein A)
- PCTPB (phosphatidylcholine transfer protein B)
- PCTPC (phosphatidylcholine transfer protein C)
- PDZD8 (PDZ domain containing 8)
- PEX3 (peroxisomal biogenesis factor 3)
- PLTP (phospholipid transfer protein)
- PMP2 (peripheral myelin protein 2)
- PPARD (peroxisome proliferator activated receptor delta)
- PSAP (prosaposin)
- RBP1 (retinol binding protein 1)
- RBP2 (retinol binding protein 2)
- RBP4 (retinol binding protein 4)
- RBP5 (retinol binding protein 5)
- RBP7 (retinol binding protein 7)
- SNF8 (SNF8 subunit of ESCRT-II)
- STAR (steroidogenic acute regulatory protein)
- STARD10 (StAR related lipid transfer domain containing 10)
- STARD13 (StAR related lipid transfer domain containing 13)
- STARD3NL (STARD3 N-terminal like)
- STARD4 (StAR related lipid transfer domain containing 4)
- STARD5 (StAR related lipid transfer domain containing 5)
- STARD6 (StAR related lipid transfer domain containing 6)
- STARD7 (StAR related lipid transfer domain containing 7)
- STARD8 (StAR related lipid transfer domain containing 8)
- STARD9 (StAR related lipid transfer domain containing 9)
- TCAP (titin-cap)
- TREM2 (triggering receptor expressed on myeloid cells 2)
